Organism: Homo sapiens
Source: GeneSigDB
Tissue: Leukemia
Study organism: Human
Platform: Custom cDNA Array
Source paper: PMID 16574953, Table11

Genes (37):
EPS8L3, ROS1, NUDT6, EPHA7, TOP1MT, DPYD, MCM3AP, ATM, SEC14L4, ZNF233, HUS1B, IGFBP1, ZNF24, EGF, MYO18B, CLCA2, TNXB, MMP9, AKR7A3, CFTR, CAPN13, OVGP1, POLB, MMP10, MTR,
MSH5, RB1CC1, LPL, ERCC3, BUB1B, APOC4, OGG1, APC, BRCA2, DKK3, PPIG, CHEK2

Signature: Leukemia_Rudd06_49genes
Table 1. SNPs showing significant allelic association with chronic lymphocytic leukemia * According to NCBI Entrez Gene (http://www.ncbi.nih.gov/entrez/query.fcgi?db=gene).† MAF in patients. ‡ Most significant association under a dominant (D) or recessive (R) model. § Globally significant after permutation testing.
